# increased plasmacytoid dendritic cell number

Organism: Mus musculus
Source: Mouse Genome Informatics, Mammalian Phenotype annotations of single-gene genotypes

greater number of phagocytic dendritic cells that are morphologically similar to plasma cells, but do not express B lineage markers, and produce large amounts of alpha/beta interferons (IFN-/) in response to viral and bacterial stimuli

Genes whose perturbation gives this phenotype (14):
- Nfkb2 (nuclear factor of kappa light polypeptide gene enhancer in B cells 2, p49/p100): Nfkb2<tm1Rsch>/Nfkb2<tm1Rsch> PMID:12055593
- Prkdc (protein kinase, DNA activated, catalytic polypeptide): Prkdc<M8Btlr>/Prkdc<M8Btlr>; Prkdc<m17Btlr>/Prkdc<m17Btlr>
- Arhgef1 (Rho guanine nucleotide exchange factor 1): Arhgef1<tm1a(EUCOMM)Wtsi>/Arhgef1<tm1a(EUCOMM)Wtsi>
- Dph6 (diphthamine biosynthesis 6): Dph6<tm1a(KOMP)Wtsi>/Dph6<tm1a(KOMP)Wtsi>
- Bcl3 (B cell leukemia/lymphoma 3): Bcl3<tm1Rie>/Bcl3<tm1Rie> PMID:12055593
- Itgam (integrin alpha M): Itgam<m1Btlr>/Itgam<m1Btlr>; Itgam<m1Btlr>/Itgam<+>
- Ptprc (protein tyrosine phosphatase receptor type C): Ptprc<tm1Weis>/Ptprc<tm1Weis> PMID:11163182
- Ticam1 (TIR domain containing adaptor molecule 1): Ticam1<Lps2>/Ticam1<Lps2> PMID:26015500
- Sik3 (SIK family kinase 3): Sik3<tm1a(EUCOMM)Hmgu>/Sik3<tm1a(EUCOMM)Hmgu>
- Itgax (integrin alpha X): Itgax<M1Btlr>/Itgax<M1Btlr>; Itgax<M1Btlr>/Itgax<+>
- Klra17 (killer cell lectin-like receptor, subfamily A, member 17): Klra17<tm1.1Apma>/Klra17<tm1.1Apma> PMID:19075287
- Pld4 (phospholipase D family member 4): Pld4<thss>/Pld4<thss> PMID:30679154
- Duoxa2 (dual oxidase maturation factor 2): Duoxa2<tm1b(KOMP)Wtsi>/Duoxa2<tm1b(KOMP)Wtsi>
- Slamf9 (SLAM family member 9): Slamf9<em1Isha>/Slamf9<em1Isha> PMID:31346085

Identifier: MP:0008524
Synonyms: increased DC2 cell number; increased lymphoid dendritic cell number; increased PDC cell number; increased pDC cell number; increased plasmacytoid monocytes cell number; increased plasmacytoid T cell number
Parent terms: is a increased leukocyte cell number; is a abnormal plasmacytoid dendritic cell number; is a increased dendritic cell number
